Gene list: myosin filament organization
Species: Danio rerio
Database: FishEnrichr library Phenotype GeneRIF Predicted zscore
Set type: genes predicted for the term from their co-expression with genes already linked to it

Genes (91):
- actc2 (actin, alpha, cardiac muscle 2)
- actn3a (actinin alpha 3a)
- akt2 (AKT serine/threonine kinase 2)
- angptl2b (angiopoietin like 2b)
- atp1a2a (ATPase Na+/K+ transporting subunit alpha 2a)
- boc (BOC cell adhesion associated, oncogene regulated)
- cav1 (caveolin 1)
- cav3 (caveolin 3)
- cdh2 (cadherin 2, type 1, N-cadherin (neuronal))
- cdon (cell adhesion associated, oncogene regulated)
- chrnd (cholinergic receptor nicotinic delta subunit)
- cmlc1 (cardiac myosin light chain-1)
- col11a2 (collagen, type XI, alpha 2)
- col18a1a (collagen type XVIII alpha 1 chain a)
- col1a1b (collagen, type I, alpha 1b)
- col4a5 (collagen type IV alpha 5 chain)
- col4a6 (collagen, type IV, alpha 6)
- creb3l2 (cAMP responsive element binding protein 3 like 2)
- cxcl12b (C-X-C motif chemokine ligand 12b)
- dmd (dystrophin)
- dtnba (dystrobrevin, beta a)
- dusp6 (dual specificity phosphatase 6)
- enc3 (ectodermal-neural cortex 3)
- fabp1b.1 (fatty acid binding protein 1b, tandem duplicate 1)
- fbn3 (fibrillin 3)
- fgfr2 (fibroblast growth factor receptor 2)
- flncb (filamin C, gamma b (actin binding protein 280))
- fras1 (Fraser extracellular matrix complex subunit 1)
- frem3 (Fras1 related extracellular matrix 3)
- fzd2 (frizzled class receptor 2)
- gamt (guanidinoacetate N-methyltransferase)
- gapdh (glyceraldehyde-3-phosphate dehydrogenase)
- gas6 (growth arrest specific 6)
- gatm (glycine amidinotransferase (L-arginine:glycine amidinotransferase))
- gja2 (gap junction protein, alpha 2)
- gpib (glucose-6-phosphate isomerase b)
- hsp90aa1.1 (heat shock protein 90 alpha family class A member 1, tandem duplicate 1)
- hspb7 (heat shock protein family B (small) member 7)
- itgav (integrin subunit alpha V)
- itgb1a (integrin subunit beta 1a)
- jam3b (junctional adhesion molecule 3b)
- lama5 (laminin subunit alpha 5)
- lrrc39 (leucine rich repeat containing 39)
- macf1a (microtubule actin crosslinking factor 1a)
- mdka (midkine a)
- mef2ca (myocyte enhancer factor 2ca)
- meis1b (Meis homeobox 1 b)
- msrb3 (methionine sulfoxide reductase B3)
- mustn1b (musculoskeletal, embryonic nuclear protein 1b)
- mybpc2b (myosin binding protein Cb)
- myh10 (myosin, heavy chain 10, non-muscle)
- myhz2 (myosin, heavy polypeptide 2, fast muscle specific)
- mylk3 (myosin light chain kinase 3)
- mylpfa (myosin light chain, phosphorylatable, fast skeletal muscle a)
- myo18aa (myosin XVIIIAa)
- myo18ab (myosin XVIIIA b)
- myo1cb (myosin Ic, paralog b)
- ngs (notochord granular surface)
- notch3 (notch receptor 3)
- nppa (natriuretic peptide A)
- nppb (natriuretic peptide B)
- pgk1 (phosphoglycerate kinase 1)
- plod1a (procollagen-lysine, 2-oxoglutarate 5-dioxygenase 1a)
- plxnb2a.1 (plexin b2a, tandem duplicate 1)
- ppp2r3a (protein phosphatase 2, regulatory subunit B'', alpha)
- ptch2 (patched 2)
- rab11a (RAB11a, member RAS oncogene family)
- rapsn (receptor-associated protein of the synapse, 43kD)
- rnf207b (ring finger protein 207b)
- rock2a (rho-associated, coiled-coil containing protein kinase 2a)
- rpl5a (ribosomal protein L5a)
- rtn4a (reticulon 4a)
- smad1 (SMAD family member 1)
- smyd1b (SET and MYND domain containing 1b)
- smyhc1 (slow myosin heavy chain 1)
- stac3 (SH3 and cysteine rich domain 3)
- styxl2 (serine/threonine/tyrosine interacting like 2)
- tgfb3 (transforming growth factor, beta 3)
- tmod4 (tropomodulin 4 (muscle))
- tnni2a.4 (troponin I type 2a (skeletal, fast), tandem duplicate 4)
- tnnt2a (troponin T type 2a (cardiac))
- tnnt2c (troponin T2c, cardiac)
- tnnt3a (troponin T type 3a (skeletal, fast))
- trim63a (tripartite motif containing 63a)
- unc45b (unc-45 myosin chaperone B)
- vclb (vinculin b)
- vdac2 (voltage-dependent anion channel 2)
- vgll4b (vestigial-like family member 4b)
- yap1 (Yes1 associated transcriptional regulator)
- zeb1b (zinc finger E-box binding homeobox 1b)
- znf503 (zinc finger protein 503)
